GO term: UTP:galactose-1-phosphate uridylyltransferase activity
Species: Arabidopsis thaliana
Database: Gene Ontology annotations
Description: Catalysis of the reaction: alpha-D-galactose 1-phosphate + UTP = diphosphate + UDP-D-galactose.
Identifier: GO:0017103
Parent terms: is a UTP-monosaccharide-1-phosphate uridylyltransferase activity
Aspect: molecular function
Evidence codes: IDA direct assay

Genes annotated directly (1):
- USP (UDP-sugar pyrophosphorylase): enables, IDA PMID:17341835

Shown not to apply (1):
- AT5G18200 (putative galactose-1-phosphate uridyltransferase): enables, IDA PMID:16519510
